Organism: Saccharomyces cerevisiae S288C
Source: Alliance of Genome Resources disease annotations
Evidence codes: IEA electronic annotation

Associated genes (10):
- TEP1 (putative phosphatidylinositol-3,4,5-trisphosphate 3-phosphatase): marker via orthology, IEA based on PTEN (Hsa)
- PHO8 (alkaline phosphatase PHO8): marker via orthology, IEA based on ALPL (Hsa)
- CLB6 (B-type cyclin CLB6): marker via orthology, IEA based on CCNB1 (Hsa)
- CLB5 (B-type cyclin CLB5): marker via orthology, IEA based on CCNB1 (Hsa)
- CLB2 (B-type cyclin CLB2): marker via orthology, IEA based on CCNB1 (Hsa)
- CLB1 (B-type cyclin CLB1): marker via orthology, IEA based on CCNB1 (Hsa)
- MRL1 (Mrl1p): implicated via orthology, IEA based on IGF2R (Hsa)
- CLB3 (B-type cyclin CLB3): marker via orthology, IEA based on CCNB1 (Hsa)
- SCH9 (serine/threonine protein kinase SCH9): marker via orthology, IEA based on AKT1 (Hsa)
- CLB4 (B-type cyclin CLB4): marker via orthology, IEA based on CCNB1 (Hsa)

Further genes annotated to more specific terms (20):
- TOP2 (DNA topoisomerase 2)
- RPD3 (histone deacetylase RPD3)
- YJR096W (aldo-keto reductase superfamily protein)
- PBS2 (mitogen-activated protein kinase kinase PBS2)
- NUF2 (kinetochore-associated Ndc80 complex subunit NUF2)
- PHB1 (prohibitin subunit PHB1)
- SKM1 (putative serine/threonine protein kinase SKM1)
- NPL3 (mRNA-binding protein NPL3)
- YPR1 (trifunctional aldehyde reductase/carbonyl reductase (NADPH)/glucose 1-dehydrogenase (NADP(+)) YPR1)
- PKC1 (protein kinase C)
- CLA4 (serine/threonine protein kinase CLA4)
- EST2 (telomerase reverse transcriptase)
- CAK1 (cyclin-dependent protein kinase-activating kinase CAK1)
- GRE3 (trifunctional aldehyde reductase/xylose reductase/glucose 1-dehydrogenase (NADP(+)))
- TEL1 (DNA-binding protein kinase TEL1)
- IPL1 (aurora kinase)
- HDA1 (histone deacetylase HDA1)
- MSH2 (mismatch repair ATPase MSH2)
- GCY1 (glycerol 2-dehydrogenase (NADP(+)) GCY1)
- MLH1 (mismatch repair ATPase MLH1)

Disease: in situ carcinoma
A carcinoma that is an early development defined by the absence of invasion of surrounding tissues.
Identifier: DOID:8719
Synonyms: Intraepithelial Carcinoma; Intraepithelial Neoplasm; Intraepithelial Neoplasms; Preinvasive Carcinoma
Parent terms: is a pre-malignant neoplasm; is a carcinoma
Child terms with annotated genes: oral cavity carcinoma in situ (1); prostate carcinoma in situ (5); breast carcinoma in situ (10); uterus carcinoma in situ (10)
